Therapeutic Target Database, patented-recorded target

Drugs by highest clinical status
Patented: US9650366, 12 (inhibitor); US9650366, 2 (inhibitor); US9650366, 9 (inhibitor)
Investigative: ASN-11124542 (inhibitor); indirubin derivative E804 (inhibitor); NU6140 (inhibitor)

Function: Exerts its antiviral activity on a wide range of DNA and RNA viruses including hepatitis C virus (HCV), hepatitis B virus (HBV), measles virus (MV) and herpes simplex virus 1 (HHV-1). Inhibits viral replication via phosphorylation of the alpha subunit of eukaryotic initiation factor 2 (EIF2S1), this phosphorylation impairs the recycling of EIF2S1 between successive rounds of initiation leading to inhibition of translation which eventually results in shutdown of cellular and viral protein synthesis. Also phosphorylates other substrates including p53/TP53, PPP2R5A, DHX9, ILF3, IRS1 and the HHV-1 viral protein US11. In addition to serine/threonine-protein kinase activity, also has tyrosine-protein kinase activity and phosphorylates CDK1 at 'Tyr-4' upon DNA damage, facilitating its ubiquitination and proteosomal degradation. Either as an adapter protein and/or via its kinase activity, can regulate various signaling pathways (p38 MAP kinase, NF-kappa-B and insulin signaling pathways) and transcription factors (JUN, STAT1, STAT3, IRF1, ATF3) involved in the expression of genes encoding proinflammatory cytokines and IFNs. Activates the NF-kappa-B pathway via interaction with IKBKB and TRAF family of proteins and activates the p38 MAP kinase pathway via interaction with MAP2K6. Can act as both a positive and negative regulator of the insulin signaling pathway (ISP). Negatively regulates ISP by inducing the inhibitory phosphorylation of insulin receptor substrate 1 (IRS1) at 'Ser-312' and positively regulates ISP via phosphorylation of PPP2R5A which activates FOXO1, which in turn up-regulates the expression of insulin receptor substrate 2 (IRS2). Can regulate NLRP3 inflammasome assembly and the activation of NLRP3, NLRP1, AIM2 and NLRC4 inflammasomes. Can trigger apoptosis via FADD-mediated activation of CASP8. Plays a role in the regulation of the cytoskeleton by binding to gelsolin (GSN), sequestering the protein in an inactive conformation away from actin. IFN-induced dsRNA-dependent serine/threonine-protein kinase which plays a key role in the innate immune response to viral infection and is also involved in the regulation of signal transduction, apoptosis, cell proliferation and differentiation.
EC number: EC 2.7.11.1
Class: Kinase
Synonyms: p68 kinase; Proteinkinase RNA-activated; Interferon-inducible RNA-dependent protein kinase p68; Interferon-induced, double-stranded RNA-activated protein kinase p68
Gene: EIF2AK2
Target: Tyrosine-protein kinase EIF2AK2 (p68)
